Human rhinovirus A9 3D
Homo sapiens, Enrichr library Virus-Host PPI P-HIPSTer 2020

Set type: human proteins that interact, or are predicted to interact, with a virus or viral protein
Resource: http://phipster.org/

Genes (12):
APP, CDK2, CUL1, CUL3, GRB2, H4C1, NPM1, STAT3, SUMO2, TP53, UBC, YWHAZ
